dopamine beta-hydroxylase deficiency
Caenorhabditis elegans, Alliance of Genome Resources disease annotations

An inherited metabolic disorder characterized by decreased beta-hydroxylation of dopamine in nerves resulting in impaired autonomic noradrenergic neurotransmission and clinical features including severely decreased norepinephrine levels, orthostatic hypotension, ptosis, nasal stuffiness, and delayed eye opening that has material basis in autosomal recessive inheritance of homozygous or compound heterozygous mutation in the dopamine beta-hydroxylase gene (DBH) on chromosome 9q34.

Identifier: DOID:0090145
Synonyms: congenital dopamine beta hydroxylase deficiency; dopamine b-hydroxylase; noradrenaline deficiency; norepinephrine deficiency; orthostatic hypotension 1; ORTHYP1
Parent terms: is a inherited metabolic disorder; is a Orthostatic Hypotension
Evidence codes: IEA electronic annotation; IMP mutant phenotype

Associated genes (4):
- tbh-1 (Tyramine beta-hydroxylase): implicated via orthology, IEA based on DBH (Hsa), Dbh (Mmu)
- hsp-3 (Heat shock 70 kDa protein C): implicated via orthology, IEA based on HSPA5 (Hsa)
- dat-1 (Sodium-dependent dopamine transporter): implicated, IMP PMID:18768815
- hsp-4 (Endoplasmic reticulum chaperone BiP homolog;Heat shock 70 kDa protein D): implicated via orthology, IEA based on HSPA5 (Hsa)
